Pfkl
Mus musculus, miEAA, miRTarBase mature

microRNAs (11):
mmu-miR-1188-5p mmu-miR-1192 mmu-miR-1195 mmu-miR-139-5p mmu-miR-3089-5p mmu-miR-344d-3p mmu-miR-344e-3p mmu-miR-410-3p mmu-miR-466l-3p mmu-miR-495-3p mmu-miR-546
